# C-terminal protein methylation

Organism: Candida albicans SC5314
Source: Gene Ontology annotations
Aspect: biological process
Evidence codes: IEA electronic annotation

The methylation of the C-terminal amino acid of a protein.

Genes annotated directly (1):
- CAALFM_C601130WA (uncharacterized protein): acts upstream of or within, IEA

Identifier: GO:0006481
Synonyms: C-terminal protein amino acid methylation
Parent terms: is a protein methylation; is a C-terminal protein amino acid modification
